Gene set: gts
Species: Homo sapiens
Database: Harmonizome dataset GeneRIF Biological Term Annotations
Set type: biological term
Association: gene-biological term associations from literature-supported statements describing functions of genes
Measurement: association by literature curation

Genes (9):
ADRA1A, ADRA2A, BTBD9, ETF1, MIR143, ROBO3, ROBO4, SGCE, VWF
